Organism: Mus musculus (genes given as human orthologs)
Source: Harmonizome dataset MGI Mouse Phenotype Associations 2023
Set type: phenotype
Association: gene-phenotype associations from phenotyping studies of knockout mice
Measurement: association by various assays depending on phenotype

Genes (14):
ANK1, BPGM, CCDC88B, ICAM1, IFNG, IL13, IL6R, JAK3, MRC1, NKG7, PKLR, RTP4, TRIM25, USP15

Gene set: decreased susceptibility to parasitic infection induced morbidity/mortality
decreased likelihood that an organism will display the expected moribund state caused by a parasitic invasion or from components of or toxins produced by parasites (Mammalian Phenotype Ontology, MP_0010751)
